Organism: Rattus norvegicus
Source: Rat Genome Database disease ontology annotations
Evidence codes: ISO sequence orthology

Genes annotated directly (1):
- Rps28 (ribosomal protein S28): ISO from OMIM; ISO from ClinVar PMID:24942156

Disease: Diamond-Blackfan anemia 15 with mandibulofacial dysostosis
A Diamond-Blackfan anemia characterized by Diamond-Blackfan anemia and mandibulofacial dysostosis (micrognathia, downslanting palpebral fissures, submucosal cleft palate or bifid uvula, and malar hypoplasia) that has material basis in heterozygous mutation in the RPS28 gene on chromosome 19p13.2.
Identifier: DOID:0111894
Synonyms: DBA15; RPS28-RELATED CONDITION
Parent terms: is a autosomal dominant disease; is a Diamond-Blackfan anemia; is a Mandibulofacial Dysostosis
